respiratory growth: normal rate (ethanol)
Saccharomyces cerevisiae S288C, Saccharomyces Genome Database phenotype annotations

Parent terms: is a respiratory growth: normal rate

Genes whose perturbation gives this phenotype (1):
- AGC1 (citrin): null, classical genetics PMID:14622413
